Congenital Generalized Lipodystrophy Type 5
Homo sapiens, Rat Genome Database disease ontology annotations

An autosomal recessive metabolic disorder characterized by childhood onset of lipodystrophy, severe nonalcoholic fatty liver disease, dyslipidemia, hypertriglyceridemia, low HDL, and insulin-resistant diabetes mellitus. Caused by compound heterozygous mutation in the PCYT1A gene on chromosome 3q29.

Identifier: DOID:9003348
Synonyms: CGL5
Parent terms: is a congenital generalized lipodystrophy
Evidence codes: IAGP association of genotype and phenotype

Genes annotated directly (1):
- PCYT1A (phosphate cytidylyltransferase 1A, choline): IAGP from ClinVar; IAGP from OMIM; IAGP from ClinVar PMID:24889630; 2 more
